Organism: Gallus gallus
Source: miRDB v6.0
Method: targets predicted by MirTarget, scored from 50 to 100; a score above 80 is most likely real

Predicted targets, score 80 to 90 (36):
- MAPRE1 (microtubule associated protein RP/EB family member 1)
- FIRRM (FIGNL1 interacting regulator of recombination and mitosis)
- GREM2 (gremlin 2, DAN family BMP antagonist)
- YPEL2 (yippee like 2)
- PLCXD2 (phosphatidylinositol specific phospholipase C X domain containing 2)
- VSTM2A (V-set and transmembrane domain containing 2A)
- FZD4 (frizzled class receptor 4)
- LYPLA2 (lysophospholipase 2)
- EPB41L5 (erythrocyte membrane protein band 4.1 like 5)
- MIER3 (MIER family member 3)
- CCDC34 (coiled-coil domain containing 34)
- SLC2A9L (solute carrier family 2, facilitated glucose transporter member 9-like)
- KLHL29 (kelch like family member 29)
- EGFR (epidermal growth factor receptor)
- VPS26B (VPS26, retromer complex component B)
- MIER2 (MIER family member 2)
- EVI5 (ecotropic viral integration site 5)
- PLA2G4EL6 (phospholipase A2 group IVE)
- ADRA2C (adrenoceptor alpha 2C)
- UBXN2A (UBX domain protein 2A)
- PCDH10 (protocadherin 10)
- PPP3R1 (protein phosphatase 3 regulatory subunit B, alpha)
- ITGA3 (integrin subunit alpha 3)
- KDM7A (lysine demethylase 7A)
- BLOC1S2 (biogenesis of lysosomal organelles complex 1 subunit 2)
- RGS8 (regulator of G-protein signaling 8)
- ELFN2 (extracellular leucine rich repeat and fibronectin type III domain containing 2)
- SGCG (sarcoglycan gamma)
- ACADSB (acyl-CoA dehydrogenase, short/branched chain)
- PPARGC1A (PPARG coactivator 1 alpha)
- RCAN3 (RCAN family member 3)
- EDNRA (endothelin receptor type A)
- MAPK11 (mitogen-activated protein kinase 11)
- SLC33A1 (solute carrier family 33 member 1)
- ZBTB20 (zinc finger and BTB domain containing 20)
- PPP1R21 (protein phosphatase 1 regulatory subunit 21)

Predicted targets, score 90 to 100 (9):
PTHLH, TMEM18, PURA, STUM, MPHOSPH6, MSI2, LYPD6B, GLS2, PRDM1

Transcript models since retired from RefSeq, score 80 or more (72):
XM_015286167 XM_015288333 XM_015289957 XM_015286976 XM_420402 XM_015296176 XM_015284974 XM_419593 XM_015299423 XM_015296168 XM_015278179 XM_015282524 XM_015282531 XM_015288343 XM_015290450 XM_015284376 XM_015296183 XM_015296182 XM_015296177 XM_015296167 XM_015278173 XM_015278176 XM_015290453 XM_015282532 XM_015296172
XM_015278063 XM_015278069 XM_015282523 XM_015278174 XM_015295784 XM_015290457 XM_015285697 XM_015278065 XM_015296171 XM_015282518 XM_015293747 XM_015297552 XM_015290455 XM_015290451 XM_015288338 XM_015290030 XM_015290031 XM_015286977 XM_015278068 XM_015285054 XM_015278178 XM_015290033 XM_004938325 XM_015278177 XM_015284975
XM_015278175 XM_015295785 XM_015299422 XM_015296180 XM_015297550 XM_015283954 XM_015293646 XM_015282529 XM_015296170 XM_015299421 XM_015282527 XM_015296173 XM_015296185 XM_418719 XM_015286168 XM_015285055 XM_015290456 XM_015285053 XM_004943028 XM_422156 XM_015296178 XM_015290449

microRNA: gga-miR-6571-3p
